# transporter regulator activity

Organism: Mus musculus
Source: Gene Ontology annotations
Aspect: molecular function
Evidence codes: IBA biological aspect of ancestor; IDA direct assay; IEA electronic annotation; ISO sequence orthology

Binds to and modulates the activity of a transporter.

Genes annotated directly (5):
- Hamp (hepcidin antimicrobial peptide): enables, ISO
- Actb (actin, beta): enables, IEA; ISO
- Slc31a2 (solute carrier family 31, member 2): enables, IDA PMID:24167251; IBA
- Hamp2 (hepcidin antimicrobial peptide 2): enables, ISO
- Snca (synuclein, alpha): enables, ISO

Further genes annotated to more specific terms (208):
Pln, Stx8, Kcnab1, Cd44, Hpcal4, Cacnb2, Wnk2, Calm3, Nalf2, Ddi2, Atp2a2, Tmem168, Kcng2, Kcnk2, Micu2, Kcng3, Cltrn, Gnao1, Kcnmb3, Stx1a, Adrb2, Rem1, Ywhae, Lrrc52, Micu3,
Cacng6, Tmprss3, Glrx, Kcns3, Prss30, Sclt1, Lrrc26, Tspan13, Grm3, Bsnd, Ptpn3, Cacng4, Stim1, Micu1, Kcns2, Cabp4, Prkcb, Kcne3, Cnih3, Atp1b1, Kcnab2, Wnk1, Dpp10, Cacng3, Nrxn1,
Dlg1, Tmem237, Nos1, Cnih2, Kcnip2, Kcnb1, Prkacb, Lamp1, Cav1, Ano9, Gpd1l, Nrxn3, Stx7, Scn1b, Gnb3, Kcns1, Sting1, Cftr, Dpp6, Arpp19, Wnk4, Fxyd3, Pacsin3, Stac2, Fxyd6,
Stac3, Prkg1, Kcnip4, Crisp4, Cabp2, Fgf13, Rem2, Clcn2, Rack1, Sgk2, Snta1, Kcne4, Fxyd4, Pde4b, Fxyd1, Ank3, Tnni3, Kcne1, Cacng2, Phpt1, Kcna5, Kcne5, Fgf14, Kcnmb2, Atp1b3,
Abcc9, Fkbp1b, Scn2b, Atp2a3, Lrrc38, Oxsr1, Fhl1, Kcnmb1, Arfgap2, Stk39, Akt1, Kcng4, Cachd1, Fxyd7, Lrrc55, Slc15a1, Bcl2, Atp1b2, Kcnv1, Pcsk9, Pias3, Flna, Grm7, Actn2, Gng2,
Fgf12, Vamp8, Unc93a, Akap9, Stac, Kcnf1, Atp2b4, Itpr1, Cacnb4, Stim2, Kcnmb4, Calm1, Kcng1, Rasa3, Hfe, Vti1b, Ensa, Cacng7, Nrxn2, Kcne2, Lynx1, Mcub, Nherf1, Snf8, Nalf1,
Ywhah, Fkbp1a, Commd1, Prss8, Kcnv2, Pdzk1, Camk2d, Sgk3, Tmc7, Grm2, Sgk1, Gpld1, Prkcz, Stimate, Stoml1, Amigo1, Gem, Ace2, Pde4d, Kcnb2, Cacng1, Kcnab3, Cabp1, Nedd4, Stoml3,
Scn3b, Wnk3, Cacnb3, Prkaca, Kcnip1, Stom, Agrn, Scn4b, Agt, Sumo1, Slc30a1, Cabp5, Chrna7, Lamp2, Ank2, Rrad, Calm2, Cacng8, Cacng5, Fxyd5, Cacnb1, Fgf11, Nedd4l, Cav3, Gnb2,
Smdt1, Gstm7, Gnb1, Rangrf, Fxyd2, Slc5a3, Kcnip3, Wwp2

Identifier: GO:0141108
Parent terms: is a molecular function regulator activity
Child terms with annotated genes: channel regulator activity (198); transporter activator activity (32); transporter inhibitor activity (58)
